Organism: Homo sapiens
Source: DSigDB
Evidence: PubChem bioassay activity

Targets (6):
- ABCB1 (ATP binding cassette subfamily B member 1)
- ALPL (alkaline phosphatase, biomineralization associated)
- CYP2D6 (cytochrome P450 family 2 subfamily D member 6 (gene/pseudogene)): Potency 3.1623 uM
- DRD1 (dopamine receptor D1)
- DRD2 (dopamine receptor D2)
- UHRF1 (ubiquitin like with PHD and ring finger domains 1)

Compound: droperidol
